Organism: Drosophila melanogaster
Source: Gene Ontology annotations
Aspect: biological process
Evidence codes: HMP high-throughput mutant phenotype; IDA direct assay; IMP mutant phenotype

Genes annotated directly (10):
- Diap2 (Death-associated inhibitor of apoptosis 2): involved in, HMP PMID:16163390; IMP PMID:16163390
- Dredd (Death related ced-3/Nedd2-like caspase): involved in, IMP PMID:16399077
- Dro (Drosocin): involved in, IDA PMID:8325867
- imd (immune deficiency): involved in, HMP PMID:16163390
- kay (kayak): involved in, HMP PMID:16163390
- lola (longitudinals lacking): involved in, HMP PMID:16163390
- PGRP-LC (Peptidoglycan recognition protein LC): involved in, IMP PMID:11912488; IMP PMID:15142531; HMP PMID:16163390
- Rel (Relish): involved in, IMP PMID:11400160; HMP PMID:16163390; IMP PMID:19221590
- Tab2 (TAK1-associated binding protein 2): involved in, HMP PMID:16163390; IMP PMID:16163390
- velo (veloren): involved in, IMP PMID:34330981

GO term: positive regulation of biosynthetic process of antibacterial peptides active against Gram-negative bacteria
Any process that activates or increases the frequency, rate, or extent of biosynthesis of antibacterial peptides active against Gram-negative bacteria.
Identifier: GO:0006964
Synonyms: anti-Gram-negative bacterial peptide induction; anti-Gram-negative bacterial polypeptide induction; up regulation of biosynthetic process of antibacterial peptides active against Gram-negative bacteria; up-regulation of biosynthetic process of antibacterial peptides active against Gram-negative bacteria; upregulation of biosynthetic process of antibacterial peptides active against Gram-negative bacteria
Parent terms: is a regulation of biosynthetic process of antibacterial peptides active against Gram-negative bacteria; is a positive regulation of antibacterial peptide biosynthetic process
Regulates: positively regulates biosynthetic process of antibacterial peptides active against Gram-negative bacteria
